Disease: Cerebroretinal Microangiopathy with Calcifications and Cysts
Species: Rattus norvegicus
Database: Rat Genome Database disease ontology annotations
Identifier: DOID:9003025
Synonyms: Coats Plus Syndrome; CRMCC
Parent terms: is a visual epilepsy; is a calcinosis; is a Coats disease; is a Leukoencephalopathies; is a Central Nervous System Cysts; is a Ataxia; is a Muscle Spasticity; is a Brain Neoplasms
Child terms with annotated genes: Cerebroretinal Microangiopathy with Calcifications and Cysts 3 (1); Cerebroretinal Microangiopathy with Calcifications and Cysts 1 (1); Cerebroretinal Microangiopathy with Calcifications and Cysts 2 (1)
Evidence codes: ISO sequence orthology

Genes annotated directly (2):
- Stn1 (STN1 subunit of CST complex): ISO from CTD
- Ctc1 (CST telomere replication complex component 1): ISO from CTD; ISO from ClinVar PMID:22267198

Further genes annotated to more specific terms (1):
- Pot1 (protection of telomeres 1)
